Organism: Nakaseomyces glabratus CBS 138
Source: Gene Ontology annotations
Aspect: biological process
Evidence codes: IEA electronic annotation

Genes annotated directly (1):
- PFK2 (6-phosphofructokinase subunit beta): acts upstream of or within, IEA

GO term: fructose 1,6-bisphosphate metabolic process
The chemical reactions and pathways involving fructose 1,6-bisphosphate, also known as FBP. The D enantiomer is a metabolic intermediate in glycolysis and gluconeogenesis.
Identifier: GO:0030388
Synonyms: fructose 1,6-bisphosphate metabolism
Parent terms: is a organophosphate metabolic process; is a carbohydrate derivative metabolic process
